# RNA polymerase II-specific DNA-binding transcription factor binding

Organism: Mus musculus
Source: Gene Ontology annotations
Aspect: molecular function
Evidence codes: IBA biological aspect of ancestor; IDA direct assay; IEA electronic annotation; IGI genetic interaction; IPI physical interaction; ISO sequence orthology; ISS sequence or structural similarity

Binding to a sequence-specific DNA binding RNA polymerase II transcription factor, any of the factors that interact selectively and non-covalently with a specific DNA sequence in order to modulate transcription.

Genes annotated directly (83):
- Nhlh2 (nescient helix loop helix 2): enables, IPI with Stat3 PMID:18356286
- Ctbp1 (C-terminal binding protein 1): enables, IPI with Foxp1 PMID:14701752; IPI with Foxp2 PMID:14701752
- T (brachyury, T-box transcription factor T): enables, IPI with Gsc PMID:22164283; IPI with Mixl1 PMID:22164283; ISO
- Tbx20 (T-box 20): enables, IPI with Nkx2-5 PMID:14550786; IPI with Gata5 PMID:14550786; IPI with Gata4 PMID:14550786; IPI with Gsc PMID:22164283; 1 more
- Tcf3 (transcription factor 3): enables, IPI with Hand2 PMID:11812799; ISO
- Hdac5 (histone deacetylase 5): enables, IPI with Nr2e1 PMID:20123967; ISO
- Hdac1 (histone deacetylase 1): enables, IPI with Mkx (has input Mkx) PMID:19235719; IEA; ISO
- Eomes (eomesodermin): enables, IPI with Mixl1 PMID:22164283
- Tbx18 (T-box18): enables, IPI with Nkx2-5 PMID:17584735; IPI with Gata4 PMID:17584735
- Smad3 (SMAD family member 3): enables, IPI with UniProtKB:B7ZQJ9 PMID:11937490; IEA; ISO
- Mixl1 (Mix paired-like homeobox): enables, IPI with Eomes PMID:22164283; IPI with T PMID:22164283; IPI with Tbx3 PMID:22164283; IPI with Tbx6 PMID:22164283; 3 more
- Pou5f1 (POU domain, class 5, transcription factor 1): enables, IPI with Esrrb PMID:18662995; ISO
- Mlx (MAX-like protein X): enables, IDA (has input Mlxipl) PMID:18606808; IDA PMID:18606808; IDA (occurs in nucleus; has input Mlxipl) PMID:18606808; IEA; 1 more
- Xpc (xeroderma pigmentosum, complementation group C): enables, IDA PMID:25901318; IPI with Sox2 (has input Sox2) PMID:25901318
- Dmap1 (DNA methyltransferase 1-associated protein 1): enables, ISS; IEA; ISO
- Rest (RE1-silencing transcription factor): enables, IPI with Sp3 PMID:17130167; ISO; IEA
- Gtf2a1 (general transcription factor II A, 1): enables, IPI with Mkx (has input Mkx) PMID:19235719
- Trib1 (tribbles pseudokinase 1): enables, IPI with Cebpb PMID:17724128; IEA; ISO
- Tbx6 (T-box 6): enables, IPI with Gsc PMID:22164283; IPI with Mixl1 PMID:22164283
- Kdm1a (lysine (K)-specific demethylase 1A): enables, IPI with Nr2e1 PMID:20123967
- Bhlhe40 (basic helix-loop-helix family, member e40): enables, IDA PMID:17487425
- Setd3 (SET domain containing 3): enables, IPI with Myod1 (has input Myod1) PMID:21832073
- Hes6 (hairy and enhancer of split 6): enables, IPI with Hes1 PMID:10851137
- Ankrd2 (ankyrin repeat domain 2): enables, ISO; IBA
- Lpin1 (lipin 1): enables, IDA PMID:20385772
- Hipk2 (homeodomain interacting protein kinase 2): enables, IPI with Pax6 PMID:16407227; IEA; ISO
- Prdm13 (PR domain containing 13): enables, IDA PMID:23639443; IPI with Ascl1 PMID:23639443
- Crebbp (CREB binding protein): enables, IPI with UniProtKB:P10071 PMID:10075717; IEA; ISO
- Hnf4a (hepatic nuclear factor 4, alpha): enables, IPI with Cited2 PMID:17932483
- Sall1 (spalt like transcription factor 1): enables, IPI with Sox2 PMID:21062744; IPI with Nanog PMID:21062744
- Myocd (myocardin): enables, IPI with Srf PMID:11439182
- Sox2 (SRY (sex determining region Y)-box 2): enables, IPI with Pou5f1 (has input Pou5f1) PMID:25901318
- Smad4 (SMAD family member 4): enables, IPI with UniProtKB:P43694 PMID:21330551
- Mkx (mohawk homeobox): enables, IPI with Tbp (has input Tbp) PMID:19235719; IPI with Gtf2a2 (has input Gtf2a2) PMID:19235719; IPI with Gtf2a1 (has input Gtf2a1) PMID:19235719
- Esrrb (estrogen related receptor, beta): enables, IPI with Pou5f1 PMID:18662995
- Tcf23 (transcription factor 23): enables, IPI with UniProtKB:P15923 PMID:10652346
- Zfpm1 (zinc finger protein, multitype 1): enables, IDA (has input Nfe2) PMID:9230307; IEA; IBA; ISO
- Ankrd1 (ankyrin repeat domain 1): enables, IBA; IEA; ISO
- Id2 (inhibitor of DNA binding 2): enables, IPI with UniProtKB:P15923 PMID:10652346
- Ddit3 (DNA-damage inducible transcript 3): enables, IPI with UniProtKB:P01100 PMID:10523647; IPI with Jund PMID:10523647; IPI with UniProtKB:P21272 (occurs in nucleus) PMID:1547942; IEA; 1 more
- Daxx (Fas death domain-associated protein): enables, ISS; ISO
- Rad23b (RAD23 homolog B, nucleotide excision repair protein): enables, IPI with Sox2 (has input Sox2) PMID:25901318
- Gtf2a2 (general transcription factor II A, 2): enables, IPI with Mkx (has input Mkx) PMID:19235719
- Fiz1 (Flt3 interacting zinc finger protein 1): enables, ISS (part of retina)
- Bhlhe41 (basic helix-loop-helix family, member e41): enables, IPI with Sp1 PMID:12657651; IDA PMID:17487425
- Myod1 (myogenic differentiation 1): enables, IPI with UniProtKB:P15923 PMID:10652346
- Gata1 (GATA binding protein 1): enables, IPI with Spi1 PMID:18063754; IEA; ISO
- Trib2 (tribbles pseudokinase 2): enables, IDA PMID:17576771
- Klf4 (Kruppel-like transcription factor 4 (gut)): enables, IPI with Egr2 PMID:18396140; IPI with Stat3 (has input Stat3) PMID:24129709; IEA; ISO
- Ncoa2 (nuclear receptor coactivator 2): enables, IPI with UniProtKB:Q03181 PMID:15001550; IEA
- Pias2 (protein inhibitor of activated STAT 2): enables, IPI with Xbp1 PMID:20408817; IEA; ISO
- Smad2 (SMAD family member 2): enables, IPI with UniProtKB:B7ZQJ9 PMID:11937490
- Spi1 (Spi-1 proto-oncogene): enables, IPI with UniProtKB:O88942 PMID:15304486; IPI with Gata1 PMID:18063754; IEA; ISO
- Tbx3 (T-box 3): enables, IPI with Gsc PMID:22164283; IPI with Mixl1 PMID:22164283
- Gbx2 (gastrulation brain homeobox 2): enables, IDA (has input Eef1a1) PMID:23144817
- Med1 (mediator complex subunit 1): enables, IPI with Gata2 PMID:11724781; IPI with UniProtKB:P17678 PMID:11724781; IPI with Gata1 PMID:11724781; IPI with Gata3 PMID:11724781; 4 more
- Ep300 (E1A binding protein p300): enables, IPI with Mtf1 (has input Mtf1) PMID:18605988; ISO; IEA
- Pou4f1 (POU domain, class 4, transcription factor 1): enables, IPI with UniProtKB:O15350 PMID:18421303; ISO
- Hand2 (heart and neural crest derivatives expressed 2): enables, IPI with Tcf3 PMID:11812799; ISO; IEA
- Ppargc1a (peroxisome proliferative activated receptor, gamma, coactivator 1 alpha): enables, IPI with Twist1 (occurs in brown adipose tissue) PMID:19345188; IEA
- Egr2 (early growth response 2): enables, IPI with Klf4 PMID:18396140
- Sp1 (trans-acting transcription factor 1): enables, IPI with Bhlhe41 PMID:12657651
- Gsc (goosecoid homeobox): enables, IPI with T PMID:22164283; IPI with Tbx3 PMID:22164283; IPI with Tbx6 PMID:22164283; IPI with Tbx20 PMID:22164283
- Crkl (Crk like proto-oncogene, adaptor protein): enables, IEA; ISO PMID:29581031
- Srf (serum response factor): enables, IPI with Myocd PMID:11439182
- Crx (cone-rod homeobox): enables, ISS (part of retina)
- Spop (speckle-type BTB/POZ protein): enables, IPI with Gli2 (has input Gli2) PMID:19684112; IPI with Gli3 (has input Gli3) PMID:19684112
- Id4 (inhibitor of DNA binding 4): enables, IPI with Hey2 (has input Hey2) PMID:20628571
- Wwp2 (WW domain containing E3 ubiquitin protein ligase 2): enables, IPI with Pou5f1 PMID:15047715; IGI with Sox9 (occurs in hypertrophic chondrocyte) PMID:21427722; IBA; IEA; 1 more
- Tbp (TATA box binding protein): enables, IPI with Mkx (has input Mkx) PMID:19235719
- Sp3 (trans-acting transcription factor 3): enables, IPI with Rest PMID:17130167; ISO; IEA
- Nfatc1 (nuclear factor of activated T cells, cytoplasmic, calcineurin dependent 1): enables, IPI with Spi1 PMID:15304486
- Mlxipl (MLX interacting protein-like): enables, IDA PMID:11230181; IEA; ISO
- Sin3a (SIN3 transcription regulator family member A): enables, IPI with Mkx (has input Mkx) PMID:19235719; IEA; ISO
- Psmd10 (proteasome (prosome, macropain) 26S subunit, non-ATPase, 10): enables, IBA
- Zfpm2 (zinc finger protein, multitype 2): enables, IEA; IBA; ISO
- Rb1 (RB transcriptional corepressor 1): enables, IPI with UniProtKB:Q01094 PMID:20224733
- Gata6 (GATA binding protein 6): enables, IPI with UniProtKB:Q9UBP5 PMID:16293227
- Ctnnb1 (catenin beta 1): enables, IDA (has input Prop1) PMID:16678101; IDA (has input Tcf4) PMID:22665494; IEA; ISO
- Cited2 (Cbp/p300-interacting transactivator, with Glu/Asp-rich carboxy-terminal domain, 2): enables, IPI with Tfap2a (has input Tfap2a) PMID:11694877; IPI with Tfap2c (has input Tfap2c) PMID:11694877; IPI with Tfap2b (has input Tfap2b) PMID:11694877; IPI with Hnf4a PMID:17932483
- Hes1 (hes family bHLH transcription factor 1): enables, IPI with Hes6 PMID:10851137
- Arap1 (ArfGAP with RhoGAP domain, ankyrin repeat and PH domain 1): enables, ISS
- Xbp1 (X-box binding protein 1): enables, IPI with Foxo1 (has input Foxo1) PMID:21317886

Genes annotated directly: enables, ISO (42):
Ifi27, Mef2d, Lmo2, Add1, Bbs7, Dot1l, Tfdp1, Dhx9, Hspa4, Csrp3, Csprs, Smarca1, Gfi1b, Cdkn2a, Ifrd1, Dnaja3, Tox2, Ahr, Taf1, Hdac2, Ciita, Spen, Hmga2, Tcf7l2, Ubxn7,
Stat3, Kdm5c, Nos1, Parp1, Foxa1, Hdac4, Hdac9, Mta1, Foxa2, Cdkn2b, Ets1, Setd1a, Tcerg1, Hey1, Ncor1, Mef2c, Sp100

Genes annotated directly: enables, IEA; ISO (67):
- Ar (androgen receptor)
- Arnt (aryl hydrocarbon receptor nuclear translocator)
- Atf2 (activating transcription factor 2)
- Atf4 (activating transcription factor 4)
- Cd34 (CD34 antigen)
- Cebpa (CCAAT/enhancer binding protein alpha)
- Chd4 (chromodomain helicase DNA binding protein 4)
- Creb1 (cAMP responsive element binding protein 1)
- Csnk2b (casein kinase 2, beta polypeptide)
- Dact1 (dishevelled-binding antagonist of beta-catenin 1)
- Dnmt3a (DNA methyltransferase 3A)
- Dusp26 (dual specificity phosphatase 26)
- E4f1 (E4F transcription factor 1)
- Elk1 (ETS transcription factor ELK1)
- Epas1 (endothelial PAS domain protein 1)
- Ets2 (Ets proto-oncogene 2, transcription factor)
- Fbp1 (fructose bisphosphatase 1)
- Fos (Fos proto-oncogene, AP-1 transcription factor subunit)
- Foxc1 (forkhead box C1)
- Gata2 (GATA binding protein 2)
- Gata3 (GATA binding protein 3)
- Gsk3b (glycogen synthase kinase 3 beta)
- Gtf2i (general transcription factor II I)
- Hand1 (heart and neural crest derivatives expressed 1)
- Hcls1 (hematopoietic cell specific Lyn substrate 1)
- Hif1a (hypoxia inducible factor 1, alpha subunit)
- Hif1an (hypoxia-inducible factor 1, alpha subunit inhibitor)
- Hira (histone cell cycle regulator)
- Hmgb1 (high mobility group box 1)
- Hspb1 (heat shock protein family B (small) member 1)
- Isl1 (ISL1 transcription factor, LIM/homeodomain)
- Jun (Jun proto-oncogene, AP-1 transcription factor subunit)
- Kat8 (K(lysine) acetyltransferase 8)
- Keap1 (kelch-like ECH-associated protein 1)
- Ldb1 (LIM domain binding 1)
- Lhx3 (LIM homeobox protein 3)
- Mad2l2 (MAD2 mitotic arrest deficient-like 2)
- Mef2a (myocyte enhancer factor 2A)
- Mta2 (metastasis-associated gene family, member 2)
- Mtdh (metadherin)
- Neurod1 (neurogenic differentiation 1)
- Nfe2l2 (nuclear factor, erythroid derived 2, like 2)
- Nif3l1 (Ngg1 interacting factor 3-like 1 (S. pombe))
- Nkx2-1 (NK2 homeobox 1)
- Nkx2-5 (NK2 homeobox 5)
- Nr0b1 (nuclear receptor subfamily 0, group B, member 1)
- Pitx1 (paired-like homeodomain transcription factor 1)
- Pitx2 (paired-like homeodomain transcription factor 2)
- Pou1f1 (POU domain, class 1, transcription factor 1)
- Ppara (peroxisome proliferator activated receptor alpha)
- Prkdc (protein kinase, DNA activated, catalytic polypeptide)
- Prrx1 (paired related homeobox 1)
- Rbbp8 (retinoblastoma binding protein 8, endonuclease)
- Rbpj (recombination signal binding protein for immunoglobulin kappa J region)
- Rbx1 (ring-box 1)
- Sdr16c5 (short chain dehydrogenase/reductase family 16C, member 5)
- Sox17 (SRY (sex determining region Y)-box 17)
- Sting1 (stimulator of interferon response cGAMP interactor 1)
- Stk4 (serine/threonine kinase 4)
- Tal1 (T cell acute lymphocytic leukemia 1)
- Tbk1 (TANK-binding kinase 1)
- Tbx5 (T-box 5)
- Tead3 (TEA domain family member 3)
- Trp53bp1 (transformation related protein 53 binding protein 1)
- Trp73 (transformation related protein 73)
- Uhrf2 (ubiquitin-like, containing PHD and RING finger domains 2)
- Zbtb8a (zinc finger and BTB domain containing 8a)

Genes annotated directly: enables, ISO; IEA (13):
Bbs1, Bbs10, Bbs2, Bbs4, Bbs5, Cebpb, Exosc9, Gata4, Hey2, Mkks, Pdx1, Trp53, Ttc8

Complexes and other annotated entities (1):
- PCAF-containing ATAC complex: enables, ISS

Further genes annotated to more specific terms (180):
Dcaf13, Cry2, Foxp3, Hsf1, Commd8, Dnaaf4, Wipi1, Ppard, Calr, Jup, Tcf21, Med16, Dcaf1, C1d, Arid5a, Bmal1, Trim68, Hspa1b, Brd8, Thrap3, Uba3, Rnf4, Ddx54, Ctbp2, Taf6,
Dll1, Gabarapl1, Smarce1, Nsd1, Brms1, Foxp2, Slc30a9, Med17, Actb, Uimc1, Rxrb, Sumo2, Med24, Nrip1, Smarcb1, Ddx5, Ptpn2, Ncoa3, Apex1, Wbp2, Mdfic, Vdr, Pdcd11, Setd6, Nr4a1,
Tacc1, Nr1h3, Per2, Zbtb7a, Lef1, Pik3r1, Parp9, Park7, Rela, Nup62, Tacc2, Nr1h4, Dnaja1, Hsd17b10, Dnmt1, Ywhah, Psma6, Bcl10, Nr0b2, Nr1h2, Prox1, Srarp, Taf4, Nkx3-1, Prmt2,
Trip12, Asah1, Pagr1a, Taf11, Nr4a2, Mecr, Jund, Tgfb1i1, Asxl1, Med13, Stat5b, Pkn1, Kdm5d, Pramel13, Hr, Pparg, Trip4, Mms19, Rarb, Tmf1, Kdm4c, Src, Rnf14, Med30, Ncoa6,
Strn, Ppid, Commd7, Gtf2b, Ctdp1, Flt3, Smarca4, Hspa1a, Bud31, Fus, Nfkbid, Actn4, Dtx3l, Lcor, Esr1, Taf10, Akap8, Psmc3ip, Sirt1, Arid1a, Foxp1, Npm1, Arnt2, Lats1, Grm1,
Bcas3, Ncoa1, Cry1, Rnf6, Anxa4, Smarcd3, Padi2, Hmga1, Taf7, Fkbp4, Ipo13, Tada3, Mapk14, Trp53bp2, Prpf6, Foxh1, Rxra, Pcna, Zfp366, Hdac3, Ncor2, Arrb1, Cpne1, Rnf25, Rarg,
Med4, Prkcb, Nrbf2, Ncoa7, Gtf2h1, Nfkbia, Faf1, Cnot1, Ankrd42, Taf4b, Med25, Trerf1, Snw1, Trim24, Lrp2, Cdk5rap3, Ppargc1b, Foxl2, Ccdc62, Tob2, Nr1i2, Ptprt, Med12, Notch2, Aip,
Kdm3a, Lrif1, Nr4a3, Fam220a, Commd6

Identifier: GO:0061629
Synonyms: RNA polymerase II sequence-specific DNA binding transcription factor binding; RNA polymerase II sequence-specific DNA-binding transcription factor binding
Parent terms: is a DNA-binding transcription factor binding
Child terms with annotated genes: nuclear receptor binding (155); aryl hydrocarbon receptor binding (9); Tat protein binding (9); NF-kappaB binding (36); NFAT protein binding (6); STAT family protein binding (10)
